microRNA set: CLIP1
Species: Homo sapiens
Database: miEAA, NPInter mature

microRNAs (101):
hsa-miR-103a-2-5p, hsa-miR-105-3p, hsa-miR-107, hsa-miR-1252-5p, hsa-miR-1283, hsa-miR-1294, hsa-miR-1305, hsa-miR-130a-3p, hsa-miR-130b-3p, hsa-miR-1323, hsa-miR-140-3p, hsa-miR-142-3p, hsa-miR-143-3p, hsa-miR-145-3p, hsa-miR-148a-3p, hsa-miR-148b-3p, hsa-miR-149-3p, hsa-miR-152-3p, hsa-miR-154-3p, hsa-miR-16-1-3p, hsa-miR-1825, hsa-miR-183-3p, hsa-miR-186-3p, hsa-miR-193a-3p, hsa-miR-193b-3p,
hsa-miR-199a-3p, hsa-miR-199b-3p, hsa-miR-19a-3p, hsa-miR-19b-1-5p, hsa-miR-200a-3p, hsa-miR-200b-3p, hsa-miR-200c-3p, hsa-miR-202-3p, hsa-miR-203a-3p, hsa-miR-204-5p, hsa-miR-205-5p, hsa-miR-2053, hsa-miR-21-3p, hsa-miR-211-5p, hsa-miR-300, hsa-miR-301a-3p, hsa-miR-301b-3p, hsa-miR-302b-3p, hsa-miR-302d-3p, hsa-miR-3116, hsa-miR-3121-3p, hsa-miR-3132, hsa-miR-3140-3p, hsa-miR-3145-3p, hsa-miR-3148,
hsa-miR-3160-3p, hsa-miR-3163, hsa-miR-32-3p, hsa-miR-331-3p, hsa-miR-337-3p, hsa-miR-3666, hsa-miR-381-3p, hsa-miR-411-3p, hsa-miR-4287, hsa-miR-429, hsa-miR-4293, hsa-miR-4295, hsa-miR-4302, hsa-miR-4304, hsa-miR-4316, hsa-miR-454-3p, hsa-miR-491-3p, hsa-miR-500a-3p, hsa-miR-508-3p, hsa-miR-509-3p, hsa-miR-518a-3p, hsa-miR-5195-3p, hsa-miR-519a-3p, hsa-miR-519b-3p, hsa-miR-519c-3p,
hsa-miR-527, hsa-miR-548a-3p, hsa-miR-548a-5p, hsa-miR-548b-3p, hsa-miR-548c-3p, hsa-miR-548d-3p, hsa-miR-548e-3p, hsa-miR-548f-3p, hsa-miR-548h-5p, hsa-miR-548i, hsa-miR-548j-5p, hsa-miR-548n, hsa-miR-548o-3p, hsa-miR-548p, hsa-miR-548w, hsa-miR-548x-3p, hsa-miR-559, hsa-miR-569, hsa-miR-577, hsa-miR-596, hsa-miR-609, hsa-miR-664a-3p, hsa-miR-875-3p, hsa-miR-892b, hsa-miR-935,
hsa-miR-936
